H4C15 (Homo sapiens): relations recorded in curated interaction databases (part 3 of 3)

H4C15 interacts with RPL11 (BioGRID) [PMID 30804502]; RPL12 (BioGRID) [PMID 30804502]; RPL13 (BioGRID) [PMID 30804502]; RPL13A (BioGRID) [PMID 30804502]; RPL14 (BioGRID) [PMID 30804502]; RPL15 (BioGRID) [PMID 30804502]; RPL17 (BioGRID) [PMID 30804502]; RPL18 (BioGRID) [PMID 30804502]; RPL18A (BioGRID) [PMID 30804502]; RPL19 (BioGRID) [PMID 30804502]; RPL21 (BioGRID) [PMID 30804502]; RPL22 (BioGRID) [PMID 30804502]; RPL23 (BioGRID) [PMID 30804502]; RPL23A (BIND/BioGRID) [PMID 15688037, 30804502]; RPL24 (BioGRID) [PMID 22863883, 30804502]; RPL26 (BioGRID) [PMID 30804502]; RPL27 (BioGRID) [PMID 30804502]; RPL27A (BioGRID) [PMID 30804502]; RPL28 (BioGRID) [PMID 30804502]; RPL29 (BioGRID) [PMID 30804502]; RPL3 (BioGRID) [PMID 30804502]; RPL31 (BioGRID) [PMID 30804502]; RPL32 (BioGRID) [PMID 30804502]; RPL34 (BioGRID) [PMID 30804502]; RPL35 (BioGRID) [PMID 30804502].
H4C15 interacts with RPL35A (BioGRID) [PMID 30804502]; RPL36 (BioGRID) [PMID 30804502]; RPL36A (BioGRID) [PMID 30804502]; RPL38 (BioGRID) [PMID 30804502]; RPL39 (BIND) [PMID 15688035]; RPL4 (BioGRID) [PMID 30804502]; RPL5 (BioGRID) [PMID 30804502]; RPL6 (BioGRID) [PMID 30598506, 30804502]; RPL7 (BioGRID) [PMID 30804502]; RPL7A (BioGRID) [PMID 30804502]; RPL7L1 (BioGRID) [PMID 30804502]; RPL8 (BioGRID) [PMID 30804502]; RPLP1 (BioGRID) [PMID 30804502]; RPLP2 (BioGRID) [PMID 30804502]; RPN1 (BioGRID) [PMID 30804502]; RPN2 (BioGRID) [PMID 30804502, 34079125]; RPP38 (BioGRID) [PMID 30804502]; RPRD1B (BioGRID) [PMID 27248496, 30804502]; RPRD2 (BioGRID) [PMID 30804502]; RPS10 (BioGRID) [PMID 30804502]; RPS11 (BioGRID) [PMID 30804502]; RPS12 (BioGRID) [PMID 30804502]; RPS13 (BioGRID) [PMID 30804502]; RPS14 (BioGRID) [PMID 30804502]; RPS15 (BioGRID) [PMID 33961781].
H4C15 interacts with RPS16 (DIP) [PMID 26751069]; RPS17 (BioGRID) [PMID 30804502]; RPS18 (BioGRID) [PMID 30804502]; RPS19 (BioGRID) [PMID 30804502]; RPS2 (BioGRID) [PMID 30804502]; RPS20 (BioGRID) [PMID 30804502]; RPS23 (BioGRID) [PMID 30804502]; RPS25 (BioGRID) [PMID 30804502]; RPS27A (IntAct/BioGRID) [PMID 24502978, 30021884, 30804502]; RPS28 (BioGRID) [PMID 30804502]; RPS3A (IntAct/BioGRID) [PMID 30021884, 30804502]; RPS4X (BioGRID) [PMID 30804502]; RPS5 (BioGRID) [PMID 30804502]; RPS6 (BioGRID) [PMID 30804502]; RPS6KA3 (IntAct/BioGRID) [PMID 31980649]; RPS6KA5 (BioGRID) [PMID 15010469]; RPS7 (BioGRID) [PMID 30804502]; RPS8 (BioGRID) [PMID 30804502]; RRBP1 (BioGRID) [PMID 27248496, 30804502]; RREB1 (BioGRID) [PMID 30804502]; RRM2B (BIND) [PMID 15765097]; RRP1 (BioGRID) [PMID 27248496, 30804502]; RRP12 (BioGRID) [PMID 27248496, 30804502]; RRP15 (BioGRID) [PMID 30804502]; RRP1B (IntAct/BioGRID) [PMID 19710015, 30804502].
H4C15 interacts with RRP7A (BioGRID) [PMID 30804502]; RRP8 (BioGRID) [PMID 30804502]; RRP9 (BioGRID) [PMID 30804502]; RSF1 (BioGRID) [PMID 28855339, 35831314]; RSL1D1 (BioGRID) [PMID 30804502]; RSL24D1 (BioGRID) [PMID 30804502]; RSRC1 (BioGRID) [PMID 30804502]; RTCB (BioGRID) [PMID 27248496, 30804502]; RTN1 (BioGRID) [PMID 33961781]; RTRAF (BioGRID) [PMID 27248496]; RUFY1 (BioGRID) [PMID 36282215]; RUNX1 (BioGRID) [PMID 30804502]; RUVBL1 (IntAct/BioGRID) [PMID 24463511, 29643506, 30804502]; RUVBL2 (IntAct/BioGRID) [PMID 24463511, 29643506, 30804502, 35271311]; RYBP (BioGRID) [PMID 30804502]; SAFB (BioGRID) [PMID 30804502]; SAFB2 (BioGRID) [PMID 30804502]; SAMD1 (BioGRID) [PMID 30804502]; SAMD4A (BioGRID) [PMID 30804502]; SAP130 (BioGRID) [PMID 30804502]; SAP18 (BioGRID) [PMID 30804502]; SAP30 (BioGRID) [PMID 30804502]; SAP30BP (BioGRID) [PMID 30804502]; SAP30L (BioGRID) [PMID 30804502]; SAR1A (BioGRID) [PMID 35844135].
H4C15 interacts with SART1 (BioGRID) [PMID 30804502]; SCAF1 (BioGRID) [PMID 30804502]; SCAF11 (BioGRID) [PMID 30804502]; SCAF4 (BioGRID) [PMID 30804502]; SCARA5 (BIND) [PMID 15765097]; SCD (BioGRID) [PMID 30804502]; SCHIP1 (BIND) [PMID 15688037]; SCML2 (BioGRID) [PMID 27248496, 30804502]; SDCBP (BioGRID) [PMID 30804502]; SEC22B (BioGRID) [PMID 30804502]; SEC23A (BioGRID) [PMID 22863883]; SEC24C (BioGRID) [PMID 27248496]; SEC61B (BioGRID) [PMID 30804502]; SEC63 (BIND) [PMID 15688035]; SEH1L (BioGRID) [PMID 30804502]; SENP2 (BioGRID) [PMID 29969578]; SENP3 (BioGRID) [PMID 30804502]; SEPTIN7 (BioGRID) [PMID 27248496]; SET (BioGRID) [PMID 11163245]; SETD1A (BioGRID) [PMID 27248496]; SETD2 (BioGRID) [PMID 30804502]; SETD7 (BioGRID) [PMID 11779497, 15525938]; SETDB1 (IntAct/BioGRID) [PMID 11959841, 32814053]; SETX (BioGRID) [PMID 30804502]; SF1 (BioGRID) [PMID 22863883, 30804502].
H4C15 interacts with SF3A1 (BioGRID) [PMID 30804502]; SF3A2 (BioGRID) [PMID 30804502]; SF3A3 (BioGRID) [PMID 30804502]; SF3B1 (BioGRID) [PMID 30804502]; SF3B2 (BioGRID) [PMID 30804502]; SF3B3 (IntAct/BioGRID) [PMID 24502978, 30804502]; SF3B4 (BioGRID) [PMID 30804502]; SF3B5 (BioGRID) [PMID 30804502]; SFMBT1 (IntAct/BioGRID) [PMID 17599839, 30804502]; SFPQ (BioGRID) [PMID 30804502]; SFSWAP (BioGRID) [PMID 30804502]; SGF29 (BioGRID) [PMID 30804502]; SGK1 (BIND) [PMID 15688035]; SHANK1 (IntAct/BioGRID) [PMID 30021884]; SHMT1 (BioGRID) [PMID 22863883]; SHPRH (IntAct/BioGRID) [PMID 28514442, 31434570, 33961781]; SHQ1 (BIND) [PMID 15688037]; SIAH1 (IntAct/BioGRID) [PMID 25416956]; SIN3A (BioGRID) [PMID 27248496, 30804502]; SIN3B (BioGRID) [PMID 30804502]; SINHCAF (BioGRID) [PMID 22865885, 30804502]; SIRT1 (BIND) [PMID 15469825]; SIRT2 (IntAct) [PMID 21081649]; SIRT3 (BioGRID) [PMID 31108370]; SIRT6 (BioGRID) [PMID 33961781, 34244565].
H4C15 interacts with SIRT7 (BioGRID) [PMID 16618798, 30804502]; SIX2 (BioGRID) [PMID 30804502]; SIX4 (BioGRID) [PMID 30804502]; SKI (BioGRID) [PMID 30804502]; SKIL (BioGRID) [PMID 30804502]; SKOR1 (IntAct) [PMID 24502978]; SKP1 (BioGRID) [PMID 27248496, 30804502]; SLC16A11 (IntAct) [PMID 28666119]; SLC25A3 (BioGRID) [PMID 30804502]; SLC25A4 (BioGRID) [PMID 30804502]; SLC25A5 (IntAct/BioGRID) [PMID 24502978, 30804502]; SLC25A6 (BioGRID) [PMID 30804502]; SLC27A2 (BioGRID) [PMID 30804502]; SLC27A4 (BioGRID) [PMID 30804502]; SLC37A1 (BIND) [PMID 15345777]; SLC7A5 (BioGRID) [PMID 30804502]; SLF1 (BioGRID) [PMID 30804502]; SLF2 (BioGRID) [PMID 30804502]; SLFN11 (BioGRID) [PMID 33536335]; SLFN5 (BioGRID) [PMID 30804502]; SLTM (BioGRID) [PMID 30804502]; SLX9 (BioGRID) [PMID 30804502]; SMAD4 (BioGRID) [PMID 30804502]; SMARCA4 (BioGRID) [PMID 17274598, 30804502]; SMARCA5 (IntAct/BioGRID) [PMID 11691835, 16917504, 27248496, 30804502].
H4C15 interacts with SMARCB1 (IntAct/BioGRID) [PMID 27248496, 30804502, 31759698]; SMARCC1 (BioGRID) [PMID 30804502]; SMARCD1 (BioGRID) [PMID 27248496]; SMARCE1 (BioGRID) [PMID 30804502]; SMC1A (BioGRID) [PMID 30804502]; SMC2 (BioGRID) [PMID 30804502]; SMC4 (BioGRID) [PMID 27248496]; SMCHD1 (BioGRID) [PMID 27248496, 30804502]; SMN1 (BioGRID) [PMID 19928837, 30804502]; SMN2 (BioGRID) [PMID 19928837, 30804502]; SMNDC1 (BioGRID) [PMID 30804502]; SMU1 (BioGRID) [PMID 30804502]; SMYD3 (IntAct/BioGRID) [PMID 24981860]; SNIP1 (BioGRID) [PMID 30804502]; SNRNP200 (BioGRID) [PMID 30804502]; SNRNP27 (BioGRID) [PMID 30804502]; SNRNP40 (BioGRID) [PMID 30804502, 37689310]; SNRNP70 (BioGRID) [PMID 30804502]; SNRPA (BioGRID) [PMID 30804502]; SNRPA1 (BioGRID) [PMID 30804502]; SNRPB2 (BioGRID) [PMID 30804502]; SNRPC (BioGRID) [PMID 30804502]; SNRPD1 (BioGRID) [PMID 30804502]; SNRPD2 (BioGRID) [PMID 30804502]; SNRPD3 (BioGRID) [PMID 27248496, 30804502].
H4C15 interacts with SNRPE (BioGRID) [PMID 30804502]; SNRPF (BIND/BioGRID) [PMID 15616580, 30804502]; SNRPG (BioGRID) [PMID 30804502]; SNRPN (BioGRID) [PMID 27248496, 30804502]; SNU13 (BioGRID) [PMID 30804502]; SNW1 (BioGRID) [PMID 30804502]; SNX3 (BIND) [PMID 15688035]; SOAT1 (BioGRID) [PMID 30804502]; SOAT2 (BIND) [PMID 15616580]; SOD1 (BIND) [PMID 15345777]; SON (BioGRID) [PMID 30804502]; SP1 (BIND/BioGRID) [PMID 15616580, 30804502]; SP110 (BioGRID) [PMID 30804502]; SP2 (BioGRID) [PMID 30804502]; SPCS2 (BioGRID) [PMID 30804502]; SPDL1 (BioGRID) [PMID 30258100]; SPEN (BioGRID) [PMID 30804502]; SPHK1 (IntAct) [PMID 24759103]; SPOP (BioGRID) [PMID 32905556]; SPRTN (BioGRID) [PMID 33567341]; SPTA1 (BioGRID) [PMID 30804502]; SPTAN1 (BioGRID) [PMID 27248496]; SPTBN1 (BioGRID) [PMID 27248496]; SPTY2D1 (BioGRID) [PMID 30804502, 33961781]; SQOR (BioGRID) [PMID 30804502].
H4C15 interacts with SRBD1 (BioGRID) [PMID 30804502]; SRC (BioGRID) [PMID 33961781]; SRCAP (IntAct/BioGRID) [PMID 24463511, 27248496, 30804502]; SREBF1 (BioGRID) [PMID 30804502]; SRFBP1 (BioGRID) [PMID 30804502]; SRP14 (BioGRID) [PMID 30804502]; SRP72 (BioGRID) [PMID 27248496]; SRP9 (BioGRID) [PMID 30804502]; SRPRA (BioGRID) [PMID 30804502]; SRPRB (BioGRID) [PMID 30804502]; SRRM1 (BioGRID) [PMID 30804502]; SRRM2 (BioGRID) [PMID 30804502]; SRRT (BioGRID) [PMID 30804502]; SRSF1 (BioGRID) [PMID 30804502]; SRSF10 (BioGRID) [PMID 30804502]; SRSF11 (BioGRID) [PMID 30804502]; SRSF2 (BioGRID) [PMID 30804502]; SRSF3 (BioGRID) [PMID 30804502]; SRSF4 (BioGRID) [PMID 30804502]; SRSF5 (BioGRID) [PMID 30804502]; SRSF6 (BioGRID) [PMID 30804502]; SRSF7 (BioGRID) [PMID 30804502]; SRSF8 (BioGRID) [PMID 30804502]; SRSF9 (BioGRID) [PMID 30804502]; SS18L2 (BioGRID) [PMID 30804502].
H4C15 interacts with SSB (BioGRID) [PMID 27248496, 35831314]; SSBP1 (IntAct/BioGRID) [PMID 22453275, 27248496]; SSR1 (BioGRID) [PMID 34079125]; SSR3 (BIND/BioGRID) [PMID 15688037, 30804502]; SSRP1 (IntAct/BioGRID) [PMID 21969370, 24463511, 28514442, 30804502, 33961781, 35271311 and 1 more]; STAG2 (BioGRID) [PMID 27248496, 30804502]; STAR (BIND) [PMID 15765097]; STAU1 (BioGRID) [PMID 30948266]; STEEP1 (BioGRID) [PMID 30804502]; STOM (BioGRID) [PMID 30804502]; STT3B (BioGRID) [PMID 30804502]; SUB1 (BioGRID) [PMID 30804502]; SUCO (IntAct/BioGRID) [PMID 30021884]; SUDS3 (BioGRID) [PMID 30804502]; SUMO1 (BioGRID) [PMID 30804502]; SUMO3 (BioGRID) [PMID 30804502]; SUN2 (BioGRID) [PMID 30804502]; SUPT16H (IntAct/BioGRID) [PMID 24463511, 27248496, 28514442, 30804502, 33961781, 35320725 and 1 more]; SUPT20H (BioGRID) [PMID 30804502]; SUPT3H (BioGRID) [PMID 30804502]; SUPT5H (BioGRID) [PMID 30804502]; SUPT6H (BioGRID) [PMID 30804502]; SUPT7L (BioGRID) [PMID 30804502]; SURF6 (BioGRID) [PMID 30804502]; SUZ12 (BioGRID) [PMID 24457600, 27248496, 30804502].
H4C15 interacts with SVIL (IntAct/BioGRID) [PMID 30021884]; SYDE2 (IntAct/BioGRID) [PMID 30021884]; SYF2 (BioGRID) [PMID 30804502]; SYMPK (BioGRID) [PMID 30804502]; SYNCRIP (BioGRID) [PMID 27248496, 30804502]; SYNE3 (BioGRID) [PMID 34079125]; SYNJ1 (BIND) [PMID 15345777]; TADA2A (BioGRID) [PMID 30804502]; TADA2B (BioGRID) [PMID 30804502]; TADA3 (BIND/BioGRID) [PMID 15688037, 30804502]; TAF1 (BioGRID) [PMID 14731392, 20393127, 27248496, 34056863]; TAF10 (BioGRID) [PMID 30804502]; TAF12 (DIP/BioGRID) [PMID 8598932, 30804502]; TAF15 (BioGRID) [PMID 8598932, 30804502]; TAF1A (BioGRID) [PMID 11163245, 15136563]; TAF1B (BioGRID) [PMID 15136563, 17179179]; TAF1C (BioGRID) [PMID 30804502]; TAF1L (BioGRID) [PMID 30804502]; TAF3 (BioGRID) [PMID 17884155]; TAF4 (BioGRID) [PMID 30804502]; TAF5 (BioGRID) [PMID 27248496, 30804502]; TAF5L (BioGRID) [PMID 30804502]; TAF6 (BioGRID) [PMID 27248496, 30804502]; TAF6L (BioGRID) [PMID 30804502]; TAF7 (BioGRID) [PMID 30804502].
H4C15 interacts with TAF9 (DIP/BioGRID) [PMID 8598932, 30804502]; TAF9B (BioGRID) [PMID 30804502]; TAPBP (BioGRID) [PMID 30804502]; TARDBP (BioGRID) [PMID 30804502]; TASOR (BioGRID) [PMID 30804502]; TBC1D1 (BIND) [PMID 15616580]; TBC1D10B (BioGRID) [PMID 27248496]; TBCD (IntAct/BioGRID) [PMID 30021884]; TBK1 (BioGRID) [PMID 37506885]; TBL1X (BIND/BioGRID) [PMID 12628926, 15601853, 30804502]; TBL1XR1 (BIND/BioGRID) [PMID 12628926, 30804502]; TBL2 (BioGRID) [PMID 30804502]; TBL3 (BioGRID) [PMID 30804502]; TBRG1 (BioGRID) [PMID 30804502]; TBX3 (BIND/BioGRID) [PMID 15616580, 30804502]; TBX5 (BioGRID) [PMID 35182466]; TCERG1 (BioGRID) [PMID 30804502]; TCF19 (BioGRID) [PMID 29042441]; TCF20 (BioGRID) [PMID 27248496, 30804502]; TCF3 (BioGRID) [PMID 30804502]; TCF7L2 (BioGRID) [PMID 30804502]; TCOF1 (BioGRID) [PMID 30804502]; TEAD1 (BioGRID) [PMID 30804502]; TEAD3 (BioGRID) [PMID 30804502]; TECR (BioGRID) [PMID 30804502].
H4C15 interacts with TERF1 (BioGRID) [PMID 30804502]; TERF2 (BioGRID) [PMID 30804502]; TERF2IP (IntAct/BioGRID) [PMID 21044950, 30804502]; TET3 (BioGRID) [PMID 30804502]; TEX101 (IntAct/BioGRID) [PMID 30097533]; TFAM (IntAct/BioGRID) [PMID 22453275, 30804502]; TFAP2A (BioGRID) [PMID 30804502]; TFAP2C (BioGRID) [PMID 30804502]; TFAP2D (BioGRID) [PMID 30804502]; TFAP4 (BioGRID) [PMID 30804502]; TFCP2 (BioGRID) [PMID 30804502, 31501420]; TFE3 (BioGRID) [PMID 30804502]; TFEB (BIND/BioGRID) [PMID 15688035, 30804502]; TFF1 (BIND) [PMID 15019994, 15345777]; TFIP11 (BioGRID) [PMID 30804502]; TFPT (BioGRID) [PMID 30804502]; TGFBR2 (BIND/IntAct) [PMID 15688037, 19088080]; TGOLN2 (BioGRID) [PMID 35696571]; THAP1 (BioGRID) [PMID 30804502]; THAP4 (BioGRID) [PMID 30804502]; THAP7 (BioGRID) [PMID 15561719]; THBS3 (BIND) [PMID 15765097]; THEM6 (BioGRID) [PMID 30804502]; THOC1 (BioGRID) [PMID 30804502]; THOC2 (BioGRID) [PMID 30804502].
H4C15 interacts with THOC3 (BioGRID) [PMID 30804502]; THOC5 (BioGRID) [PMID 30804502]; THOC6 (BioGRID) [PMID 30804502]; THOC7 (BioGRID) [PMID 30804502]; THRAP3 (BioGRID) [PMID 30804502]; TICRR (BioGRID) [PMID 30804502]; TIGD2 (BioGRID) [PMID 30804502]; TIGD5 (BioGRID) [PMID 30804502]; TIMM13 (BioGRID) [PMID 27248496, 30804502]; TIMM50 (BioGRID) [PMID 30804502]; TIMM8A (BioGRID) [PMID 30804502]; TIMM8B (BioGRID) [PMID 30804502]; TIMM9 (BioGRID) [PMID 30804502]; TINF2 (BioGRID) [PMID 30804502]; TJP1 (BioGRID) [PMID 27248496]; TKT (BioGRID) [PMID 27248496]; TLE1 (IntAct) [PMID 24596249]; TLE3 (BioGRID) [PMID 28689657]; TLX3 (BioGRID) [PMID 30804502]; TM4SF4 (BIND) [PMID 15688037]; TMA16 (BioGRID) [PMID 30804502]; TMEM109 (BioGRID) [PMID 30804502]; TMEM201 (BioGRID) [PMID 30804502]; TMEM209 (BioGRID) [PMID 30804502]; TMEM214 (BioGRID) [PMID 30804502].
H4C15 interacts with TMEM237 (BioGRID) [PMID 30804502]; TMEM33 (BioGRID) [PMID 30804502]; TMEM41B (BioGRID) [PMID 30804502]; TMEM50B (BIND) [PMID 15345777]; TMF1 (IntAct) [PMID 24502978]; TMOD1 (BioGRID) [PMID 33961781]; TMPO (BioGRID) [PMID 28902428, 30804502]; TMTC3 (BioGRID) [PMID 30804502]; TNF (BIND) [PMID 15688035]; TNFAIP3 (BIND) [PMID 15688035]; TNFRSF10B (BIND) [PMID 15765097]; TNFRSF1A (IntAct) [PMID 14743216]; TNPO2 (BioGRID) [PMID 27248496]; TOMM70 (IntAct) [PMID 36217030]; TONSL (IntAct/BioGRID) [PMID 27248496, 28514442, 30804502, 33961781]; TOP1 (BioGRID) [PMID 30804502]; TOP2A (BioGRID) [PMID 27248496, 30804502, 35271311]; TOP2B (BioGRID) [PMID 30804502]; TOP3A (BioGRID) [PMID 30804502]; TOPBP1 (BIND/BioGRID) [PMID 15688037, 24239288, 30804502]; TOR1AIP1 (BioGRID) [PMID 30804502]; TOX4 (BioGRID) [PMID 30804502]; TP53 (BioGRID) [PMID 32807901]; TP53BP1 (IntAct/DIP/BioGRID) [PMID 16415788, 17190600, 22373579, 23377543, 23760478, 25579814 and 4 more]; TP53INP1 (BIND) [PMID 15765097].
H4C15 interacts with TPT1 (IntAct) [PMID 27607350]; TPX2 (BioGRID) [PMID 30804502]; TRA2A (BioGRID) [PMID 30804502]; TRA2B (BioGRID) [PMID 30804502]; TRAM1 (BioGRID) [PMID 30804502]; TRERF1 (BIND) [PMID 15688035]; TREX1 (BIND/BioGRID) [PMID 15688037, 30804502]; TRIM23 (BioGRID) [PMID 35844135]; TRIM24 (IntAct/DIP/BioGRID) [PMID 21164480, 21531907, 31753913]; TRIM25 (IntAct) [PMID 22810585]; TRIM27 (BioGRID) [PMID 30804502]; TRIM28 (DIP/BioGRID) [PMID 21531907, 30804502, 32402252]; TRIM29 (BioGRID) [PMID 26095369, 26381412]; TRIM31 (BioGRID) [PMID 34650049]; TRIM33 (DIP) [PMID 21531907]; TRIM37 (BioGRID) [PMID 33194618]; TRIM55 (BIND) [PMID 15765097]; TRIM67 (BioGRID) [PMID 36215168]; TRIP12 (BioGRID) [PMID 27248496, 30804502]; TRIP4 (BioGRID) [PMID 27684187]; TRMT112 (BioGRID) [PMID 30804502]; TRRAP (IntAct/BioGRID) [PMID 24463511, 27248496, 30804502]; TSPYL1 (BioGRID) [PMID 27248496]; TSPYL5 (IntAct/BioGRID) [PMID 24981860, 35772497]; TTC1 (BioGRID) [PMID 22863883].
H4C15 interacts with TTF1 (BioGRID) [PMID 30804502]; TTF2 (BioGRID) [PMID 30804502]; TTN (BioGRID) [PMID 30804502]; TUBA1A (BioGRID) [PMID 30804502]; TUBA1C (BioGRID) [PMID 27248496, 35831314]; TUBA3C (IntAct/BioGRID) [PMID 28514442]; TUBA3D (IntAct) [PMID 28514442]; TUBB (BioGRID) [PMID 27248496]; TUBB2A (BioGRID) [PMID 30804502]; TUBB4B (BioGRID) [PMID 27248496, 30804502, 35831314]; TUBB8 (BioGRID) [PMID 30804502]; TUBG1 (BioGRID) [PMID 23443559, 27248496]; TWIST1 (IntAct) [PMID 21983900, 24525235]; U2AF1 (BioGRID) [PMID 27248496, 30804502]; U2AF2 (BioGRID) [PMID 27248496, 30804502]; U2SURP (BioGRID) [PMID 27248496, 30804502]; UBA1 (BioGRID) [PMID 27248496]; UBA52 (IntAct/BioGRID) [PMID 30021884]; UBB (BioGRID) [PMID 30021884]; UBC (BioGRID) [PMID 30021884]; UBE2I (BioGRID) [PMID 14578449, 30804502]; UBE2O (BioGRID) [PMID 36273042]; UBN1 (BioGRID) [PMID 30804502]; UBN2 (BioGRID) [PMID 30804502]; UBP1 (BioGRID) [PMID 30804502].
H4C15 interacts with UBQLN1 (BioGRID) [PMID 27248496]; UBQLN2 (BioGRID) [PMID 30442662]; UBQLN4 (BioGRID) [PMID 27248496, 30804502]; UBR7 (BioGRID) [PMID 30923315, 34786730]; UBTF (BioGRID) [PMID 30804502]; UCHL5 (BioGRID) [PMID 21800051, 30804502]; UFL1 (BioGRID) [PMID 32807901]; UHRF1 (BioGRID) [PMID 30804502]; UIMC1 (BioGRID) [PMID 30804502]; ULBP3 (BIND) [PMID 15688035]; UQCRH (BioGRID) [PMID 30804502]; URB1 (BIND/BioGRID) [PMID 15345777, 30804502]; URB1-AS1 (BIND) [PMID 15345777]; USF1 (BioGRID) [PMID 30804502]; USF2 (BioGRID) [PMID 30804502]; USF3 (IntAct/BioGRID) [PMID 30021884]; USP14 (BioGRID) [PMID 30425250]; USP15 (BioGRID) [PMID 31952546]; USP16 (BioGRID) [PMID 21090589]; USP18 (BioGRID) [PMID 29285303]; USP3 (BioGRID) [PMID 30804502]; USP36 (BioGRID) [PMID 30804502]; USP39 (BioGRID) [PMID 30804502]; USP42 (BioGRID) [PMID 30804502]; USP48 (BioGRID) [PMID 27248496, 33903120].
H4C15 interacts with USP7 (BioGRID) [PMID 27248496, 30804502]; UTP15 (IntAct/BioGRID) [PMID 30021884]; UTP18 (BioGRID) [PMID 30804502]; UTP20 (BioGRID) [PMID 30804502]; UTP4 (BioGRID) [PMID 30804502]; UTRN (BioGRID) [PMID 27248496]; VAMP5 (BioGRID) [PMID 30804502]; VAPA (BioGRID) [PMID 30804502, 35271311]; VAPB (BioGRID) [PMID 30804502]; VARS1 (BioGRID) [PMID 27248496]; VCAM1 (IntAct/BioGRID) [PMID 19738201, 22623428]; VCP (BioGRID) [PMID 35562734]; VCPIP1 (BioGRID) [PMID 30804502]; VEZF1 (BioGRID) [PMID 30804502]; VHL (BIND/BioGRID) [PMID 15688037, 22234250, 30804502]; VIM (BioGRID) [PMID 27248496, 30804502]; VIRMA (BioGRID) [PMID 29507755]; VKORC1 (BioGRID) [PMID 30804502]; VPS72 (IntAct/BioGRID) [PMID 24463511, 30804502]; VRK1 (BioGRID) [PMID 28927264]; VRK2 (BioGRID) [PMID 30804502]; VRK3 (BioGRID) [PMID 28927264, 30804502]; VWF (IntAct/BioGRID) [PMID 30021884]; WAC (BioGRID) [PMID 30804502]; WBP2 (BioGRID) [PMID 27578003].
H4C15 interacts with WDR18 (BioGRID) [PMID 30804502]; WDR19 (BIND) [PMID 15616580]; WDR3 (BioGRID) [PMID 30804502]; WDR33 (BioGRID) [PMID 30804502]; WDR36 (BioGRID) [PMID 30804502]; WDR4 (IntAct/DIP/BioGRID) [PMID 26751069]; WDR43 (BioGRID) [PMID 30804502]; WDR5 (BioGRID) [PMID 24360965, 30804502, 33022573]; WDR75 (BioGRID) [PMID 30804502]; WDR76 (BioGRID) [PMID 27248496, 30804502, 31353912]; WDR77 (IntAct/DIP) [PMID 20951943, 23071334, 26912361]; WDR82 (BioGRID) [PMID 27248496, 30804502]; WDR89 (BioGRID) [PMID 30804502]; WIZ (BioGRID) [PMID 27248496, 30804502, 33961781]; WNK1 (BIND) [PMID 15616580]; WRN (BioGRID) [PMID 30804502]; WRNIP1 (BIND) [PMID 15688035]; WTAP (IntAct/BioGRID) [PMID 29507755, 30804502]; WWP1 (BioGRID) [PMID 35264565]; WWP2 (BioGRID) [PMID 25071155, 31048545]; WWTR1 (BioGRID) [PMID 30804502]; XAB2 (BioGRID) [PMID 30804502]; XPC (IntAct/BioGRID) [PMID 27248496, 28514442, 30804502, 33961781]; XPO1 (BioGRID) [PMID 27248496]; XPO7 (BioGRID) [PMID 22863883].
H4C15 interacts with XRCC1 (BioGRID) [PMID 30804502]; XRCC4 (BioGRID) [PMID 35831314]; XRCC5 (IntAct/BioGRID) [PMID 24463511, 27248496, 30804502]; XRCC6 (IntAct/BioGRID) [PMID 24463511, 27248496, 30804502]; XRN2 (BioGRID) [PMID 30804502]; YAF2 (BioGRID) [PMID 30804502]; YAP1 (BioGRID) [PMID 27684187, 30804502, 31501420]; YARS1 (BioGRID) [PMID 27248496]; YBX1 (BioGRID) [PMID 27248496]; YBX3 (BioGRID) [PMID 35831314]; YEATS2 (BioGRID) [PMID 30804502]; YEATS4 (BioGRID) [PMID 30804502]; YIPF5 (BioGRID) [PMID 30804502]; YLPM1 (BioGRID) [PMID 30804502]; YTHDC1 (BioGRID) [PMID 30804502]; YWHAB (BioGRID) [PMID 27248496]; YWHAE (BioGRID) [PMID 19766566, 20462248]; YWHAG (IntAct) [PMID 32814053]; YWHAQ (BioGRID) [PMID 15161933, 20618440, 27248496]; YWHAZ (IntAct/BioGRID) [PMID 15161933, 19766566, 20618440, 27248496]; YY1 (IntAct/BioGRID) [PMID 30021884, 30804502]; ZBED4 (BioGRID) [PMID 30804502]; ZBTB14 (BioGRID) [PMID 30804502]; ZBTB17 (BioGRID) [PMID 30804502]; ZBTB20 (BioGRID) [PMID 30804502].
H4C15 interacts with ZBTB39 (BioGRID) [PMID 30804502]; ZBTB44 (BioGRID) [PMID 30804502]; ZBTB7A (BioGRID) [PMID 30804502]; ZBTB7B (BioGRID) [PMID 30804502]; ZC3H11A (BioGRID) [PMID 30804502]; ZC3H13 (BioGRID) [PMID 30804502]; ZC3H14 (BioGRID) [PMID 30804502]; ZC3H18 (IntAct/BioGRID) [PMID 29298432, 30804502]; ZC3H8 (BioGRID) [PMID 30804502]; ZC3HAV1 (BioGRID) [PMID 30804502]; ZCCHC7 (BioGRID) [PMID 30804502]; ZCCHC8 (BioGRID) [PMID 30804502]; ZFAT (BIND) [PMID 15765097]; ZFC3H1 (BioGRID) [PMID 30804502]; ZFP64 (BioGRID) [PMID 30804502]; ZFR (BioGRID) [PMID 27248496, 30804502]; ZFX (BioGRID) [PMID 30804502]; ZIC5 (BioGRID) [PMID 30804502]; ZKSCAN8 (BioGRID) [PMID 30804502]; ZMYM2 (BioGRID) [PMID 27248496, 30804502]; ZMYM3 (BioGRID) [PMID 27248496, 30804502]; ZMYM4 (BioGRID) [PMID 30804502]; ZMYND11 (BioGRID) [PMID 25593309, 35705031]; ZMYND8 (BioGRID) [PMID 25593309, 26655721, 27248496, 30804502, 31753913]; ZNF106 (BioGRID) [PMID 30804502].
H4C15 interacts with ZNF146 (BioGRID) [PMID 30804502]; ZNF148 (BioGRID) [PMID 30804502]; ZNF205 (BioGRID) [PMID 30804502]; ZNF219 (BioGRID) [PMID 30804502]; ZNF221 (BioGRID) [PMID 30804502]; ZNF276 (BioGRID) [PMID 30804502]; ZNF281 (BioGRID) [PMID 30804502]; ZNF318 (BioGRID) [PMID 30804502]; ZNF319 (BioGRID) [PMID 30804502]; ZNF326 (BioGRID) [PMID 30804502]; ZNF330 (BioGRID) [PMID 34079125]; ZNF395 (BioGRID) [PMID 30804502]; ZNF48 (BioGRID) [PMID 30804502]; ZNF512B (BioGRID) [PMID 30804502, 33961781]; ZNF598 (BioGRID) [PMID 28685749]; ZNF609 (BioGRID) [PMID 30804502]; ZNF629 (BioGRID) [PMID 30804502]; ZNF638 (BioGRID) [PMID 30804502]; ZNF644 (BioGRID) [PMID 30804502]; ZNF668 (BioGRID) [PMID 30804502]; ZNF687 (BioGRID) [PMID 30804502]; ZNF727 (BioGRID) [PMID 29104064]; ZNF740 (BioGRID) [PMID 30804502]; ZNF768 (BioGRID) [PMID 30804502]; ZNF845 (BioGRID) [PMID 30804502].
H4C15 interacts with ZNHIT1 (BioGRID) [PMID 30804502]; ZRANB1 (BioGRID) [PMID 35944360]; ZSCAN21 (BioGRID) [PMID 30804502]; ZSCAN29 (BioGRID) [PMID 30804502]; ZSCAN30 (BioGRID) [PMID 30804502]; ZSCAN5A (BioGRID) [PMID 30804502]; ZYX (BioGRID) [PMID 22863883]; ZZZ3 (BioGRID) [PMID 30804502].
H4C15 is affected by double-stranded DNA (IntAct) [PMID 14681455, 20498094, 21812398, 24311584, 26694698]; double-stranded DNA fragment (IntAct) [PMID 14681455, 18097444, 23324462].
H4C15 is in a complex with ASF1A (CORUM) [PMID 14718166, 22407294]; ASF1B (CORUM) [PMID 14718166]; CALM1 (CORUM) [PMID 16522924]; CALM2 (CORUM) [PMID 16522924]; CALM3 (CORUM) [PMID 16522924]; CALR (CORUM) [PMID 16522924]; CDAN1 (CORUM) [PMID 22407294]; CENPA (IntAct/CORUM) [PMID 14681455, 18097444, 21478274, 23324462, 27499292]; CENPB (CORUM) [PMID 27499292]; CENPC (CORUM) [PMID 27499292]; CENPH (CORUM) [PMID 27499292]; CENPI (CORUM) [PMID 27499292]; CENPL (CORUM) [PMID 27499292]; CENPN (CORUM) [PMID 27499292]; CENPT (CORUM) [PMID 27499292]; CHAF1A (CORUM) [PMID 14718166]; CHAF1B (CORUM) [PMID 14718166]; CREBBP (CORUM) [PMID 15607978]; DNTT (CORUM) [PMID 12786946]; DNTTIP2 (CORUM) [PMID 12786946]; EIF3L (CORUM) [PMID 16522924]; H2AC1 (CORUM) [PMID 27499292]; H2AC20 (CORUM) [PMID 12786946]; H2AC4 (IntAct) [PMID 14681455, 18097444, 20498094, 21812398, 23324462, 26694698]; H2AC8 (IntAct) [PMID 14681455, 18097444, 20498094, 21812398, 23324462, 26694698].
H4C15 is in a complex with H2AX (CORUM) [PMID 16522924]; H2AZ1 (IntAct) [PMID 14681455, 24311584]; H2AZ2 (IntAct) [PMID 14681455, 24311584]; H2BC11 (IntAct) [PMID 14681455, 18097444, 20498094, 21812398, 23324462, 24311584 and 1 more]; H2BC14 (CORUM) [PMID 16522924]; H2BC21 (CORUM) [PMID 12786946]; H2BC26 (CORUM) [PMID 16522924]; H2BC3 (CORUM) [PMID 16522924, 27499292]; H3-3A (CORUM) [PMID 14718166]; H3-3B (CORUM) [PMID 14718166]; H3-4 (IntAct) [PMID 14681455, 20498094]; H3C1 (IntAct/CORUM) [PMID 12786946, 14681455, 14718166, 15607978, 21812398, 22407294 and 2 more]; H3C10 (IntAct/CORUM) [PMID 12786946, 14681455, 14718166, 15607978, 21812398, 22407294 and 2 more]; H3C11 (IntAct/CORUM) [PMID 12786946, 14681455, 14718166, 15607978, 21812398, 22407294 and 2 more]; H3C12 (IntAct/CORUM) [PMID 12786946, 14681455, 14718166, 15607978, 21812398, 22407294 and 2 more]; H3C13 (IntAct) [PMID 14681455, 26694698]; H3C14 (IntAct) [PMID 14681455, 26694698]; H3C15 (IntAct) [PMID 14681455, 26694698]; H3C2 (IntAct/CORUM) [PMID 12786946, 14681455, 14718166, 15607978, 21812398, 22407294 and 2 more]; H3C3 (IntAct/CORUM) [PMID 12786946, 14681455, 14718166, 15607978, 21812398, 22407294 and 2 more]; H3C4 (IntAct/CORUM) [PMID 12786946, 14681455, 14718166, 15607978, 21812398, 22407294 and 2 more]; H3C6 (IntAct/CORUM) [PMID 12786946, 14681455, 14718166, 15607978, 21812398, 22407294 and 2 more]; H3C7 (IntAct/CORUM) [PMID 12786946, 14681455, 14718166, 15607978, 21812398, 22407294 and 2 more]; H3C8 (IntAct/CORUM) [PMID 12786946, 14681455, 14718166, 15607978, 21812398, 22407294 and 2 more]; HAT1 (CORUM) [PMID 14718166].
H4C15 is in a complex with HES1 (CORUM) [PMID 15607978]; HIRA (CORUM) [PMID 14718166]; HJURP (CORUM) [PMID 21478274, 27499292]; HNRNPR (CORUM) [PMID 16522924]; HSPA5 (CORUM) [PMID 16522924]; IPO4 (CORUM) [PMID 14718166, 22407294]; KAT2B (CORUM) [PMID 15607978]; MCM2 (CORUM) [PMID 26186914]; NASP (CORUM) [PMID 14718166]; NONO (CORUM) [PMID 15607978]; NPM1 (CORUM) [PMID 16522924]; PABPC1 (CORUM) [PMID 16522924]; PARP1 (CORUM) [PMID 15607978]; POLR2A (CORUM) [PMID 15607978]; PTCD3 (CORUM) [PMID 16522924]; RBBP4 (CORUM) [PMID 14718166]; RSF1 (CORUM) [PMID 27499292]; SRC (CORUM) [PMID 15607978]; SRSF1 (CORUM) [PMID 26186914]; SSB (CORUM) [PMID 16522924]; SSRP1 (CORUM) [PMID 16522924, 27499292]; SUPT16H (CORUM) [PMID 16522924, 27499292]; YBX3 (CORUM) [PMID 16522924].